# BP 897

Organism: Homo sapiens
Source: DSigDB
Evidence: Therapeutic Target Database

Inhibitor (8):
- DRD3 (dopamine receptor D3)
- HTR2B (5-hydroxytryptamine receptor 2B)
- DRD1 (dopamine receptor D1)
- DRD4 (dopamine receptor D4)
- ADRA1A (adrenoceptor alpha 1A)
- HTR1A (5-hydroxytryptamine receptor 1A)
- ADRA2A (adrenoceptor alpha 2A)
- ADRA1D (adrenoceptor alpha 1D)
